Organism: Homo sapiens
Source: Harmonizome dataset ENCODE Transcription Factor Targets (part 2 of 4)
Set type: transcription factor
Association: target gene-transcription factor associations by binding of transcription factor near transcription start site of gene
Measurement: transcription factor DNA-binding by ChIP-seq

Genes, continued:
KLF12, MRPL12, RAB33B, GPATCH1, ADSS2, C17orf58, PRICKLE4, TSKU, KIAA0825, SET, XPR1, SGK1, ACADL, MCUB, MIR4687, EMSY, ING3, NMU, ALDH6A1, RAB27B, HINT2, GEMIN8P4, MAP3K6, DDX11L10, PRSS23,
H3C7, TSPAN2, CELSR2, WDR24, PHKA2, SLC35E2A, CHRNA9, COX20, RPS11, BMAL1, DNMT3B, ASF1A, LRBA, AP4M1, REPIN1, CFL1P1, WNK3, EOMES, HSPBP1, MIR202, CTNND1, BCAS2, FSIP1, CMTR1, SF3A2,
CLIP1, RFX5, SNAR-A14, PRSS16, PDE10A, MTRNR2L2, NUP62CL, PIM3, FNBP4, SOCS6, STXBP5, WNT11, FNTA, SNORD55, ASB16-AS1, SETMAR, APEH, CSGALNACT2, DPY19L2, WASH2P, RBM4B, PRSS41, KIAA1958, PKHD1L1, MRPL23,
DNMT1, DYNLL1, FAM167A, NMUR1, FAM156A, GPC6, N4BP2L2, RPS6KA1, SPC25, ALKBH4, B2M, ECSIT, SERINC5, CCDC116, FXYD2, DDX50, BAK1, SINHCAF, TSNAX, SKP2, SLC7A5P2, MOXD1, GSR, TM7SF3, KLF16,
MDM2, SNORA3A, EBAG9, FNDC8, LMNTD1, TTC4, EME2, DPH1, ATP5IF1, C1orf35, KIZ, FABP5P3, ARMC2, BAGE4, NUAK1, BORCS7-ASMT, LCN15, NR4A2, MELTF, ADAMTSL5, EYA2, ITGA4, C19orf12, ANKRD42, SLC16A13,
NAGPA, PFDN4, WDR26, HOOK1, ELP5, PNMT, TMEM69, SPCS1, EID1, FABP3, TMEM156, KDM3B, RANBP2, RBM14, HHIPL2, AKAP1, PTK2B, GSPT1, BLOC1S3, SMIM3, CEP20, RAB39A, POT1, MIMS2, E2F6,
ULK4, NFAT5, TMEM229A, SNORA13, PSTPIP2, XKR7, KHSRP, ZBTB14, PSMB6, H4C14, SPSB4, PNPT1, SLU7, MACO1, APPL2, CTU2, EFCAB14, DMAC2L, MYCN, SF3B2, ACBD4, NUCB1, TMED1, GRK6, LAP3,
ZC3HC1, SCG5, CAPN7, TSSK6, CENPW, NDUFB5, HLCS, DTL, DPH5, ZNF32, LOC100507564, ZNF467, NRDC, MNT, CENPF, FPGT-TNNI3K, UBE2N, SNORD83A, MANEA, C6orf62, ZNF248, VCP, H2AC6, DAB2, GOT2,
SMC5, ZFAS1, CAP2, AP1S3, MBD2, DNAJC18, RPS6KA2, ZNF431, MIR20A, PLXNA2, CARD9, DGCR6L, UBALD2, UTP15, TMEM143, TEDC2, MIR1234, HSPB2, FBXO15, KCNK2, SLC1A3, AFDN, FNBP1, CATSPER2P1, LYN,
AIFM1, AP1M1, ABHD12, STMN1, PTPN7, PPP2CA, SNX3, LINC02897, KLHL24, NDUFC2, AUTS2, WDR81, TAF5, HMGN3, CLDN6, PTGR2, TTC17, ESM1, LOC100130417, CDON, DNTTIP2, MASP1, LOC283922, DTWD2, THAP9,
PVR, RNF115, IL15, ENDOG, S100PBP, ADD2, MMP16, MOGS, GAREM1, MICOS13, SNAP91, PLA2G4A, LOC100288069, SNORD139, RAB5A, TYMSOS, WDR4, TUT4, CFAP157, PTCD1, MRGBP, MANF, GGCT, HOXB9, MAP2K5,
BCL2L12, CD84, MIR93, CHD7, DCAF11, GLMN, DNAJC6, ADAM12, CTNNAL1, SCUBE3, ZNF579, POLK, TMEM165, DKC1, KIAA1549, RANBP3, HYMAI, LRIG2, NPM1, HEYL, SLC41A3, ADD3, THUMPD2, ING5, TMEM87A,
TRAPPC9, LOC100505666, DSCAM, HINT3, ZHX1-C8orf76, HTATIP2, P4HTM, WASH3P, YBX1, COPS8, CCDC88A, WARS1, STX7, CHCHD4, SLC39A1, ZKSCAN5, CASP8, EFCAB11, SKIDA1, ZNF543, NRF1, CEP57L1, SULT6B1, SEPTIN11, AP3M2,
CRYL1, SUOX, SC5D, NR1D2, NFKBID, CARM1, PAXX, TTK, CERT1, PLS1, FIGN, SNORA62, DENR, ZNF570, ZNF354B, GLO1, SNIP1, SLAIN1, DSCC1, TMUB1, NHSL2, RITA1, HCG25, RABGEF1, MAP3K3,
EIF4A1, METAP2, TRMO, RGCC, SNORD60, CAD, ZCCHC3, SCO1, CELA2B, ABCA1, LRSAM1, MIR4252, GHDC, MTERF1, PKN3, NPFFR2, SEC23A, LMAN2, SRP19, LOC100130451, SMN1, RHBDD1, NDUFA6, IL18, KEAP1,
C2CD3, LPXN, CAMKK1, DCBLD2, LARS1, TWF2, DDRGK1, DDAH2, C2CD4D, SNAP23, ITSN1, GNAO1-AS1, NUP37, MIR3913-2, BCL6, SPRYD3, LMLN, EMC9, DHX8, ALPK1, CAPRIN1, GLB1L3, PRR11, YIPF5, SPATA24,
SEMA7A, SPCS2, NRAP, ETFB, CAPN15, PSMB7, MAP3K4, SENP3-EIF4A1, ZDHHC20, ITPR2, CASD1, ATP10D, ZDHHC7, DDOST, URB1, FBXO17, STRADA, NR5A2, SCGB1A1, PRDX5, PSMC2, ZNF623, SFRP4, GPR62, PCGF5,
PTPN13, NKX2-3, TPK1, RESF1, PBDC1, AUP1, SART1, ZBTB33, USF3, ZC3H18, SETD6, CCDC138, TMEM184A, MDK, OSGEPL1, ZNF526, ZNF274, EMC10, MEAK7, SGMS1, SNORA14B, CMPK2, FNDC5, KPNA3, LOC643770,
P3H4, NEURL3, SACM1L, DORIP1, RNF7, BMF, TUBB2B, PHACTR2, XPO4, HUS1, FAM229B, PRXL2C, WDR90, REEP3, MIR18A, VPS35, TSG101, GJB2, PIK3CA, MIR153-1, TOP3A, KRT18, TBC1D19, KCTD12, LGI2,
FMNL2, E2F8, BEX4, DDB2, FRY, RPN2, TIMM29, PARP3, MSI1, VPS35L, CIPC, YTHDC1, ADGRE5, RAB5IF, HAPLN1, ABHD14A, HOXA11-AS, NAA25, UBE4B, FGF18, ADRM1, LYPD3, DYNC1I1, BORA, TUBB1,
CEP295, EGOT, RALGAPB, RNF13, MYORG, ATOSB, KLC2, CPNE2, FAM43A, SEMA4B, INTS1, ACTMAP, OTULIN, PIM2, ATF7, LMBRD2, MMS19, NDUFV2, TMEM141, LLGL1, RABL6, LARP1B, ANXA11, CLN6, RMP64,
DOK3, LOC100126784, RGS10, SMIM29, PSMC4, SYK, GPRIN3, B9D1, ERLIN1, B3GNT1, NECAP2, SHQ1, KCNQ1OT1, CYP2U1, SNAR-D, SCRN1, MCCD1, SMIM8, SNRPA, TPI1P2, PIH1D1, PHACTR4, ALAD, TRIM2, ATG7,
MIR4311, MAPK8IP3, HDHD2, TIGD6, DZIP3, GMPR2, PIGN, STAT6, CFAP97, RUFY2, ISCA1, TMEM45A, MIR658, P2RX4, CLCN6, BRAF, KRTAP7-1, SYT14, GLIPR1L1, FAM76A, DHCR24, KDELR1, ELAVL2, UROS, H2BC18,
DOLK, RPL7, CDK11A, MIR145, SLC30A6, ADGRA3, NLRX1, REEP2, PI4KAP2, PLOD1, AJUBA, TMEM128, BBOF1, FOXRED1, FARSA, PPFIBP1, COL1A1, SAP130, CALHM4, RPS19BP1, KCTD20, XIAP, FAM32A, LCA5, DNAJC17,
DISC1, MYLIP, IGSF3, TRAF6, ANKRD13D, KSR1, PPP1R13L, TRAF4, MIR1260B, KLHL32, VPS36, LOC100271832, CMPK1, FJX1, HS3ST3A1, MYLK3, H4C16, CCDC102B, PIP4P1, GMPR, NKIRAS1, PDE8B, PTPRN, CRY1, TBC1D12,
SYTL1, RALGAPA1, ANP32B, HOXA6, EMP1, NOG, SENP8, RBAK, SLC25A33, MATCAP1, SNORD95, NAA40, MSTO1, SIAH2, FKBP4, PMS2P4, KCNQ5, MEIG1, IGFLR1, ANKRD36, MSL2, MANBAL, SUZ12P1, PIP4P2, SCIN,
PLEKHB2, ZNF521, ZKSCAN8, STON2, LIG3, DACT2, IFT70B, MIR4710, MINAR1, SDCBP, BBC3, GTF2F2, RTRAF, INO80E, MEGF10, RTTN, OTX1, ARF6, ZNF394, MDP1, CHPT1, NDUFA7, MIR4799, CEP350, PPCDC,
SPIN4, ABRACL, MIR3157, KLHDC1, LOC100652770, SYT4, MPHOSPH8, ZNF114, HIPK1, TUBG2, HYPK, GPR148, RPS2, MAK16, NBN, RB1, IRF9, SIRAL2, SNORD12B, PRKCI, UTP18, POLG2, FAM53C, BRPF1, TGDS,
ALKBH1, LMO1, GUK1, USP13, RNF187, RAD52, SLC29A1, OPHN1, FUCA2, B4GALT1, IFT74, EYA4, TIMP4, COA3, TIMMDC1, PSMC1, ZMYND8, ATN1, SCAMP2, PEX2, RPS25, RAB18, PJVK, BRCA1, DDX24,
ZNF565, NRG3, GPR176, DNAH11, CAND1, NLE1, AACS, MEF2D, PPP3R1, SAR1A, CYP2F1, ABCA3, VPS13B, OSGIN1, NEUROG2, CCDC169-SOHLH2, FGR, CYB5A, LANCL2, PTPRG, TACC2, RPS27A, PCSK1N, FBXL17, SREK1,
ZNF234, MLLT3, MPND, NRDE2, RPL39L, PEX16, MED31, GOLPH3, FBXO24, TTLL5, WDR3, HEY2, TBC1D22A, SH3BGR, RMDN3, GPR155, CGRRF1, LOC730101, USP19, EXOSC10, CMTM8, BEND7, TBC1D15, TMEM222, TGFBR2,
TEX30, PRELID3A, SNORD36B, PSME3IP1, IMPA2, CST2, RPS29, TRIM32, HLTF, STAMBPL1, AP1S1, ZNF37A, NAALAD2, USF1, C11orf21, CDC42BPA, BBLN, AP1AR, ZNF529, CCDC121, SSNA1, CCDC39, ATF4, CHCHD7, ACO1,
TCEAL8, DMTF1, NEDD1, SNORD2, ZDBF2, LETMD1, FAF2, MIOS, MGC72080, INTS4, AKAP8L, MIR4426, USP43, DR1, NCAM1, CYB561D2, SCGB1C1, LOC440700, ARB2A, DDX59, ZNF554, PEX7, EID2, SNORD77, RBM10,
RAD50, PLEKHB1, SCAP, MYO6, UBASH3A, LOC100132352, NPAS2, PPIL2, MIF, GTF2E1, MAPK6, DPP8, KCNJ2, LOC145783, WIPI2, BICD2, NAA30, MED21, VAX2, SNORA52, SLC43A2, MIR7-3, NFE2L1, SZRD1, INVS,
LINC00240, MSH4, ARHGEF2, ATG12, POU2F3, RPS6KC1, NEBL, ST3GAL3, SLC44A2, ZNF548, FRMD5, PHF6, PIDD1, SLC25A46, RNF185, NDEL1, CKLF, STK17A, KIFC2, ZNF639, SERF2-C15ORF63, POC1B-GALNT4, SYNJ1, ZCCHC2, NADK2,
CDC40, PIGY, NVL, YEATS2, LSG1, DGCR8, CD47, C1orf74, POLR2D, PDE8A, ANO3, ZNF589, THAP6, NDUFAF7, SELENOT, SUMF2, POP4, ZNF417, LRP6, PFKFB4, ZNF428, LYZL6, SLC11A2, CSRNP3, DBI,
HILPDA, OXSR1, EDNRA, ZFAT, VGLL3, SNRPE, ZNF555, GNG11, LOC100132741, DXO, EIF2S1, IREB2, B4GALT6, GSTO1, TMEM201, ORAI1, WDFY3-AS2, RC3H2, GNAL, NKTR, MIR4466, BECN1, MAN1A2, ZNF250, RFX7,
FAM177A1, FAM168A, IFIH1, RABEP1, ARHGEF10L, PLEKHH3, RSAD1, RPL31, THBD, LINC00520, STYK1, QPCTL, PMM1, TECR, SNW1, CHPF, MIR182, MYPN, MIGA2, SNX22, PMS1, LOC641746, CENPS-CORT, SLIRP-OT1, GLYATL1,
RAB1B, RPS15A, MIR9-2, CLYBL, RLIG1, MIX23, SUPV3L1, HMBS, LINC01011, SPATA20, RPL37, PPP3CA, MLXIP, DSP, NME3, APOOL, TRIB3, AANAT, CPAP, NUMA1, FBXL8, PUS7L, ANKRD18DP, ARL6IP5, ELOVL4,
SNORD1A, MERTK, CNPY4, MAB21L1, PANX1, ANKRD12, ZNF169, ZNF34, HBP1, ALDH16A1, GLI1, SGTA, DDX1, TRIM35, FAM162B, TM9SF4, PDGFRA, HELT, DKKL1, PUS1, PIMREG, REDIC1, ANTXR1, ZFP36L1, PCIF1,
SIGMAR1, RPS3, RAB11FIP5, ZNF593, PPM1F, TMCO1, CIZ1, TMEM14A, TCEAL9, KDM7A, SLFN11, GFRA3, VPS8, HNRNPA1L2, RTL8C, FBXL7, DLX2, MRPS12, SNHG15, GYPB, LOC100130093, PAK1IP1, MAP4K1, POU3F3, MIER3,
TAC1, RAB29, DCTN1, NDUFAF4, ESR2, FBXL13, SDHAF3, TAPBPL, SATB2, MLX, NUDT2, ESYT2, LONRF2, PTP4A1, TAOK2, MIR4645, COMMD8, HOXB5, TMEM214, C2orf42, GPRIN1, SPAG9, SNORD38A, SLC25A22, RPL7A,
FRMD8, ETFBKMT, STAG2, USP39, SIK3, MAP1B, LOC143666, GUCY1B1, BRAP, MAGI1, EXD1, SLC35A5, ZNF221, RNASEH2B, PTOV1, ATP5MJ, SLC16A9, FAM149B1, PNPLA6, PDCD2, ATP8A1, SLC6A6, ZNF483, TMEM192, CCNA2,
CDNF, RAB6B, MYLK4, ETV1, AASS, VPS9D1, ACAD11, DHDDS, ADRB2, RBM12B, FAXDC2, CDK16, ZNF551, TRIM52, AFG3L2, ANK3, CISD1, ADAR, TEAD3, HIVEP3, TMEM98, JAG1, MRPL39, PLK2, TBC1D2,
RPSA, STK39, ELMOD1, RHOBTB2, DDX56, OBSL1, AKAP19, DRAXIN, CSNK1G3, MRPL33, HMGCS2, KPNA1, MLC1, SLC9A8, RPL26, FBXO42, TRMT10A, SRSF5, ZNF211, CORO2A, RRAS, NMRAL2P, NOL8, ENPP1, FAM76B,
MIR4434, PITRM1, S100Z, CXADR, LOC374443, SF3B4, TOR2A, TTLL4, SDHAF4, AAR2, RNF25, NMNAT1, ARPIN, TLN1, MRPS10, ZBTB4, CCT2, ZNF513, ARHGAP19, CEMP1, ERCC4, CD1D, SGSH, RPP25L, GFUS,
SDE2, ANKRD37, APPL1, MIR3148, KLF1, CCRL2, PTGS2, ATP13A1, PRPH, EPHB4, GATC, BRINP2, ST6GAL1, NAGK, SRRM2, BTBD19, NEDD4, MS4A2, UQCRQ, CCNO, LAPTM4B, KAT6A, SEC24B-AS1, NALCN, HMMR,
BLVRB, CRLS1, ZFYVE16, SETD9, TAF9, ZBTB45, SRRM3, ACER3, TSEN2, SZT2, PMS2P2, GDF9, NME1, TMTC2, NCOA4, MS4A6A, DNAJC22, ECEL1P2, HECTD1, ADAMTS17, LMO2, FASTKD1, GPHN, C8orf58, CIAO1,
MRPL30, MYO19, ARL3, SH3GL1, PPM1B, RNF10, TASOR, ZNF25, TMEM62, PHF10, TNPO3, FNIP1, MIR3913-1, ENTPD5, ZNF100, BTRC, SART3, METTL17, LRRC8C, QTRT2, TTC13, LRRC28, PPP1R14B, CPNE4, RP9,
SNORD12, MAP7, STAU2, PEX3, MMP10, NID1, FOXQ1, ODAD2, FUT2BP, GPR6, RPL27, KIF16B, BMPR1A, GEMIN4, MCM2, TMEM52, PLSCR2, HARS2, CDC20, HOTTIP, EDEM3, ITFG1, SRP14, MCM3, EXOC1,
GABPA, FAAH, MRPL38, FASTK, POLI, ENPP4, INTS12, KCNN3, MED13L, DIPK2A, ACAT2, STEAP1B, SPC24, GABPB1, SLC41A1, ABCA11P, PEAK1, CALB1, KCNH1, MCM6, TSACC, MLLT6, MAF, MAPK14, TRIAP1,
MYL6, CAPRIN2, PEX26, MIR194-1, LEO1, CLCN2, HMG20A, SPAG17, ZNF436, SRSF7, PHTF1, TTC21A, CCDC171, MXI1, C1orf185, NR2F6, YPEL3, SIRT3, ZBTB2, NAPA, H4C4, RAD1, GTPBP8, NOC4L, USP4,
MIR200C, SLC2A4RG, UBXN1, INTS8, PDCD6, LINC02693, LOH12CR2, IFI35, DEF8, STAT1, CHMP4C, DSG3, MACROD2, CXCL12, ANKRD18A, FAM220A, DLD, LIN7C, STRIP1, LPCAT3, PAG1, MYO18A, ACVR1C, PDE1A, SIX2,
ATP11C, MLXIPL, KAZN, ALLC, NHLRC3, PGP, SEPTIN7P2, SLC39A3, MFSD11, PDE3A, GMEB1, LRRC26, ABI1, TIMM8B, TIPRL, SNORD28, SLC39A10, RAD51L3-RFFL, KGD4, CC2D1B, ANO8, ZNF625-ZNF20, LANCL1, HCFC1, HSPA6,
PCGF3, ZC3H11A, MIR4322, PSMA5, IFIT1, PXMP2, TEP1, H4C8, SPRING1, CIRBP-AS1, ZNF574, ADORA2B, OPN1SW, CHML, MKNK2, FBXO22, GGT1, ITGB3BP, CA14, MCCC2, H2BC4, PRPF31, TMED8, NPHP3, COMMD10,
ANAPC7, TBX6, IGHMBP2, CORIN, PRICKLE3, POFUT1, MOCS3, RECQL5, ERCC6L, EHHADH, INTS7, PACC1, IDH3G, QPRT, CT45A2, CEP97, ACOXL, UBE2B, BRF1, PLEKHF2, POLR2C, SNORD99, TMEM161A, KDSR, PHAF1,
HYCC2, PIK3IP1, SNORD35B, CNEP1R1, MIR4774, MAD1L1, NPHP3-AS1, CREB3L1, UBALD1, MUTYH, TRMT2B, LAYN, PTPMT1, IQCB1, MTTP, CAMSAP2, ARHGEF26, MARCHF7, CLPP, SNORA80B, PDRG1, MDM4, TBC1D17, SNORD4B, NUDT21,
ANKRD45, MIR181A2HG, TTF2, INTS10, SYNGR4, ABCA7, PPP1R37, TPX2, AGO1, ZNF253, FAM234A, CSNK2A1, UBXN8, ROCK2, H3-3A, GTF2H1, GBP1, HNRNPF, RHCG, PAICS, KLRC1, TMEM191A, SNAR-A2, ARRDC2, CD99L2,
CENPT, MDC1, IMMP1L, NBR2, LIMD1, TUBE1, HASPIN, SERTAD2, KBTBD2, FANCL, HECW2, TSSC4, NBR1, EPHA6, RPAP1, TDRD3, ETFDH, RHOT2, GMDS, ARIH2, CYP39A1, RCC1L, ATXN7L2, SOX2, PKD2L2,
YDJC, CPVL, POM121, MAPK1IP1L, ZNF562, HOTAIR, C17orf75, FCHO2, ZNF197, ALG10, ASPM, EPC1, CRK, UCK2, ISL1, LIAS, ZMYND19, PANK3, RBBP8, UCA1, ARID2, ABCD3, POLR1D, KLHL5, OAT,
TRADD, USP34, FLJ12825, FTSJ3, KBTBD3, ANO10, ACTR3, GALNT4, COL4A5, YEATS4, TRMT10C, SNORD87, NKAIN2, KPNA4, NTMT2, GET3, TSPAN4, ACTR2, CFLAR, H1-2, XIST, SLC35B1, CHRNA6, CNBP, PDE6D,
DOCK7, RAB43, HOXA5, CNR1, TPGS1, KMT5C, CHMP3, IRAG1-AS1, CCDC71, IBA57, SEPTIN2, HNRNPH2, USP5, PQBP1, DAGLB, ACTR3C, FAM133B, CHST7, KRTCAP3, POU3F2, ABCA9, LRRC61, MTMR11, L2HGDH, CHRAC1,
TRIM3, BAZ1B, ANKRD13C, CPLX2, SLC37A3, FAM174B, LRRC57, NUDT6, SRBD1, USP1, YOD1, SCMH1, LOC729970, TMEM170A, LOC100268168, CABLES1, MED28, HK2, BTAF1, DNAJB5, ALDOA, G0S2, KHDC1, C14orf39, MISO1,
KCTD18, OTUD4, SPR, ATP5MF-PTCD1, U2AF2, CCN1, TMEM243, ZNF282, SNAPC4, INCENP, SYTL5, DCLRE1C, ATAD3A, VWA5A, OPN5, TBCCD1, ANKRD20A8P, ABL1, ETS2, TMEM134, COX11, C21orf91, AURKA, TRAPPC6A, FHL2,
TRAPPC3, PGS1, MIER1, BCOR, ALG1L1P, RPPH1, IL4I1, YWHAE, EIF3L, IARS2, ATF5, ADAMTS15, RSPH3, MIR4738, SLC25A3, ABTB3, VKORC1, CYP4X1, HACD2, PUF60, NSD3, SNORA33, MIR449C, NTS, TM4SF19-DYNLT2B,
ARMC1, UXS1, MIR3656, PUSL1, AFTPH, RNASEH2C, WDR20, DUSP6, RFX3, RAD51D, LOC401463, ZNF284, SUPT16H, MIR4519, OXCT1, KLF4, SLC25A5, MAFF, JHY, ZNF235, GFER, AMFR, OGDH, EBNA1BP2, NHSL1,
BEST1, TMEM208, GPHRA, C11orf71, ASCC1, MIR1249, ARL1, TIMM21, PSMD1, TIMM10, COMMD5, ALKBH8, APBB1, MAP9, FBLN2, TMEM14C, NR6A1, DDX20, OLMALINC, TSN, FUNDC2, RNU12, SETDB2, ITGA1, SNORD46,
COX7B, CSPG4, ARAP2, SNORD36A, ASNS, GPAM, KBTBD7, GALNT5, PIGF, SMAD5, NR1D1, INHBE, BLTP2, MRPL58, ZNF329, KCNJ3, POLD3, PTTG1, C3orf80, SDF2L1, MIR4476, LASP1, CTSA, H3C13, DDHD2,
LOC100287036, SPINK4, CFHR4, CATSPERE, VASP, TAOK1, ARL4C, PCID2, C9orf40, USP32, PGLS, ARMH3, LOC100128076, SNX16, PHB1, VTRNA1-3, CDCA5, PSMA1, GP1BB, SHISA3, SPMIP5, AEBP2, SENP1, SEMA6A, CRYZL1,
RCSD1, BASP1-AS1, PIK3AP1, ARL13B, NXF1, PLRG1, SLC27A5, SNORD25, OPN3, HARBI1, GRAMD1A, VAPA, TCP1, WAC, UBQLN4, CDC25B, NAB2, ENOX2, CEBPG, GLB1L, STKLD1, GINS1, KAAG1, SIM2, C11orf52,
SHPRH, SHC3, MIR3936HG, MASTL, ELP2, INTU, FAM47E-STBD1, RANBP6, RMND5B, NOL12, SLC6A5, ERMP1, KCTD2, HNRNPR, PRM3, LRP10, MIR3912, QSOX1, SERPINE1, FRRS1, FSBP, ATP1A1, RBM26-AS1, RADX, PIGV,
TRPM6, TRAPPC11, FAM135A, SPDL1, CRAT, NUP88, PHYKPL, PPP6R3, TRAPPC1, SNRPF, APOM, RRM2B, SOX4, CDC45, MEGF8, UBE2F, HHAT, P2RX7, METTL16, APP, MKLN1, SARS2, CENPU, YME1L1, HOXD1,
CNOT12, SF1, DIRAS2, SWT1, MIR301B, INPP5F, MRPL9, TUT7, NAP1L4, ZNF268, IRF2BP2, CAV1, RSPO3, ARMC10, CYB5D1, RAB8B, DGAT2, SPRED3, UGT3A2, FHIP2B, BDNF-AS, IER2, TBL3, FADD, WRN,
ANAPC1, ANKRD40, PTRH2, RILPL2, PRKCSH, SAMD8, MZT2B, MIR92B, SLC30A5, LOC100507377, CIP2A, UBE3D, MFAP3L, C8orf33, KICS2, GTPBP1, MED7, IARS1, SNORD24, PUM1, XYLB, AP2A2, CEP192, WASF1, TRAPPC2B,
SUCLG1, RAD51AP1, MIR4795, SMIM5, UGCG, PAXIP1, EMC6, KMT2C, VDAC3, SGSM3, ENHO, MON1B, BAHCC1, TRIM38, NUDT7, RNH1, OR10H3, SNRPD3, MIR1908, SFT2D3, SPAG8, WDR76, SCPEP1, GABARAPL2, IRAK4,
ARHGDIA, SHBG, GSK3B, RHD, CENPN, ZNF510, RPL35A, PIGC, MLNR, PTPA, SLC25A40, LUC7L2, GARIN5A, UFD1, PTMA, FSTL1, DEK, KLHL27, BMP3, IST1, PFN4, GLIPR1L2, PRKACB, SMAD6, SNAR-A13,
IL36RN, MIR4468, COMTD1, MAT2B, MIR4289, VPS4A, VPS37D, CHMP2A, RP1L1, PLEKHH2, GRIA2, IPO8, TMX1, YWHAG, SLC61A1, YIF1B, CHCHD6, SLC49A4, SUGT1, SUPT3H, HEXA, FOXJ1, TGFB2, IGSF21, MCTS1,
ARHGAP5-AS1, AK2, WBP4, DHX37, COMMD9, COQ7, CCDC28B, ZNF18, CHD9, CENPQ, CEP78, CELF1, ACADM, EPC2, SNHG12, DNAJC27-AS1, LOC100506321, HERC4, CCDC144BP, SRPX2, BLOC1S1-RDH5, NDUFB3, C4orf46, GNPNAT1, CTDSP1,
SEC22A, CLPTM1, EIF2AK1, JADE1, RABGAP1L, PPAN-P2RY11, CCSER1, MAP1LC3B2, ZFYVE26, VGLL2, ZNF571, RAB20, LONRF1, PHAX, FRZB, DNAJA2, FEN1, DNAI4, TRAF5, FBXO34, RBM8A, TAF3, PPFIA3, GALNT7, SERTM2,
TSC1, NAPSB, HAUS6, PRAME, CRPPA, TMEM219, STIP1, ITGA2B, PCMTD1, LOC554206, GABRB1, TOP2A, SERTAD1, USP14, SHOC2, WDR77, ACTL8, TERF1, RBMS1, STAT2, SRSF2, FAM120A, TACO1, HAUS5, MIR3188,
DBF4B, ARL5A, DCT, SESN2, DBIL5P, ZBTB11, EAF2, HDGFL3, ANXA1, ODF2L, COX7A2, ACO2, TUT1, NKAP, AKT1S1, CEP104, PDLIM7, VAMP4, NFKBIL1, TWF1, CDC16, WNK1, MAPRE3, SLC27A6, NFKBIB,
LRRK1, LOC730159, METTL13, CLOCK, THUMPD3, OVOL2, WNK4, REXO2, MIAT, TLL2, MOCS2, EPB41, RNF216, HMGN2, LGALS1, COPE, PCDH10, LINC03042, USP47, PRPF18, CHRNA7, CCDC15, JMJD4, CDK6, TATDN2,
SNX1, MED20, CYSTM1, EPHX2, LRTOMT, CTNS, EZH1, PAPOLA, TAMM41, TTC8, NDUFV3, ZFP91-CNTF, MTNAP1, RTL10, MINDY2, DBR1, MICU1, SLC35E2B, SLC22A5, RCOR1, TOR1AIP1, SDF2, TRIM5, SDHAF1, GDAP1,
IRAK1BP1, AGGF1, BEX3, SLC35F5, NR1H2, MIR1293, MCOLN2, DLG1, LRRC46, POLG, SOCS4, CCDC107, ITIH5, BLOC1S1, S1PR1, RALGDS, GDF5, KBTBD11, CCDC191, MPLKIP, ANKRA2, GINS4, EFR3B, NPLOC4, ERO1A,
DUSP5, ALKBH2, LIN7B, SPAG16, SHROOM1, DLL1, EPHA5, PSMD8, RPL18, NTRK2, STRIP2, SYF2, IQCE, SUGT1P3, TNKS, RNF32, TSPAN15, POU2F1, MAT1A, ZNF117, HOXB3, SEC14L5, ZC3H6, MIR425, PINK1,
JPH1, ZMIZ1, SMARCB1, HCN3, RASEF, GNG3, PELO, YTHDF1, SLC35B4, HSPA4, PI4KA, VSIG10, NACC1, WDR27, NTAQ1, EGLN3, GABPB2, NKX2-5, RHOF, RPS27L, LINC00574, ZNF530, GAS2L1, DNAI7, PNN,
OSBPL6, CA13, LYRM7, CDK5, PRRC2C, TMEM242, PPBPP2, SLC30A7, VPS26C, SESN3, RRP1B, EXT1, ARMC12, STIM2, RASSF9, TIGD7, ZMPSTE24, LINC00652, PIGH, USE1, SNORA61, TYK2, S1PR5, SDHAP3, C18orf32,
FBXO33, MIR148A, NIPAL3, RBM12B-AS1, GCSAML, DCHS2, NRP2, NOP14-AS1, FOXF1, GRPEL2, TPCN1, GNL3L, BICD1, CD109, PLOD3, THRAP3, PTPN1, RPS9, ARF4, DERL1, ARIH1, UHRF2, HPS3, GTF2H2, ZNF425,
HCG11, ANP32D, PROSER3, FGFR1OP2, PLEKHA8, GPHRB, PLCD3, DRC8, CDK5RAP2, RRAGC, GBA1, ARHGAP19-SLIT1, ULK3, RAD51, MARF1, ADGRG5, MANBA, PRPSAP1, GTF3C3, CFAP221, WWOX, RHNO1, MAFG-AS1, PSD, STAU1,
EPCIP-AS1, SYNE1, ISG20, VIPAS39, AMZ2P1, FLAD1, SNHG8, PHRF1, PSMD4, SLC25A35, TNPO1, NOC3L, NDUFB11, PSENEN, ELAPOR1, NOP14, IZUMO4, NDUFA3, COG1, BBS12, ARHGAP11B, TMEM87B, ANXA9, GDE1, C1orf174,
DUS4L, PIGO, XKRX, BCO2, PLAAT1, LZTS2, LIN9, ENO1, ZCRB1, ABCB8, MARCKS, NKRF, PRPF8, SLC35B2, MAP3K21, SNORD114-20, OAZ3, GATB, TMEM105, SLC20A1, SMG9, TFG, CUL1, SMCR8, RBM4,
SNRPA1, BACH1, DNAAF5, CCDC112, HDGFL2, SNORD44, MYO3A, NUP42, KIF11, RFFL, ATP5F1D, TEX2, ANKRD34A, THOC5, IVD, C9orf43, CILP, SSH2, TMED7-TICAM2, COQ2, SELENOF, RTN4, IFNGR2, GORASP2, TLL1,
FER1L6-AS1, WDR41, MRPS33, YJU2B, ATP5F1E, SLC25A27, TOR3A, DSCR8, SUCO, RAP1A, CREG1, CHN1, PTEN, CR2, FOXA3, HMX3, LMNB2, LRRTM2, AK8, PAQR8, SLC35D1, MTG2, ERCC6L2-AS1, NUP58, STPG1,
PCNX3, TMEM121B, ALKBH7, TTI1, MMACHC, SIKE1, ARHGEF39, SPG7, RASA3, GTSF1, ZNF33B, DHRS4L1, OR2T8, RINT1, IL1RAP, LINC00242, KDM5C, MALAT1, SUCNR1, CLHC1, LOC100131564, PM20D2, ZNF501, RGS7, SSRP1,
GUCD1, NUDCD3, TP53BP2, H2BC5, SLC8B1, CDC42SE1, MIR3134, SLC25A39, BMP2, BBIP1, TIMM10B, DSC3, KCTD7, TADA1, ZNF575, HACD1, NCLN, MIR17, ATP6V1D, ORMDL2, REV3L, PPM1H, SLX1B-SULT1A4, GP6, LONP1,
PATZ1, TOX, MIIP, CSE1L, RPL32, NELFA, MGRN1, TUBB4B, TES, LOC100289561, YTHDF2, H2BC15, CASKIN1, NRTN, ERMARD, HAUS8, SERPINI1, KIFBP, MIR100HG, ACCS, TMEM131L, CCDC30, EIPR1, TK2, RTKN,
NHP2, FAM111A, B3GALT4, PPP3CA-DT, FAS-AS1, IGF1, DPYSL3, ST6GALNAC4, TMX3, FCRLA, RPIA, ZNF527, C19orf47, RHOQ, GYPE, RRP1, ERH, TNFRSF12A, C3orf70, IQGAP2, TSPYL6, GJA5, BDP1, NDUFA12, SFT2D2,
PNMA8A, TOR1A, HELB, ENOPH1, EPHA3, VIM, CZIB, BEND6, FYRD1, DMAP1, PYGO2, DNAJC21, CDC73, TMEM191C, LENG9, ZNF546, NFATC3, TPR, PSTK, CKAP5, PLGRKT, DDX21, HDDC2, GDI2, ZKSCAN1,
S100A13, SNAPIN, HNRNPA1, DCAF13, SPPL2A, LOC644961, MAGEF1, SUGT1P1, PPA1, L3MBTL3, PCYOX1, IDUA, APC, PGAM5, INTS2, RNGTT, CKAP2L, AQR, INTS15, UNC5C, PERP, RPS23, OR2L13, MYB, MIR4453HG,
SPATC1L, PAMR1, GPR137B, DBP, TESK1, SNRPC, GNA12, TYMS, RNPC3, GNL3, SMARCD1, RPAP2, SPRY1, ALDH4A1, DHX38, PRRT1, MRNIP, LDHA, XRCC5, NDUFA11, EDEM1, CLEC11A, RAB37, PLPP6, LYRM4,
CDC42EP1, MEX3C, MCMBP, OSBPL8, NOSIP, MTMR4, ELF1, DPYD, ZC3H15, CSMD3, CDK17, ATG4D, TOE1, DDX23, ACVRL1, GGPS1, CEBPE, PPP1CB, CASP4, FAM110A, PSMC3IP, MMUT, ZNF277, CFAP36, KYAT1,
TFB1M, ZBTB26, RABIF, PLAGL1, MACIR, KCTD15, PPP2R5A, PTCH2, RUBCN, CCDC146, ZFTRAF1, MREG, ATP2A1, NR2F1, HBQ1, LYSMD3, PGM2, KLHL7, ATP13A2, OR51T1, TTLL10, HRAS, INPP1, C19orf38, YIPF4,
ZNF382, THAP8, RIMBP3, TSPAN7, EDC4, SLC67A2, KAT6B, C2orf69, PNRC2, TMEM126A, TNK2, SNORD58B, UBE2D3, SEC61B, DNAH7, SH3RF2, PLEKHG4, RNU4ATAC, NKAPP1, HEPHL1, PPP4C, SERINC3, HEATR5A, NTAN1, ALPK2,
NHEJ1, PRORSD1P, IER3IP1, LOC441242, COX10, LOC440434, EMX2, RPS6KA3, FLNB, TUBA1A, SNORD45C, SWSAP1, RERE, ATG101, CYRIB, SMARCA4, LIMA1, COQ10A, SHISA2, SLC35A4, MAP3K14, TMEM43, ATPAF2, RASA1, WDR62,
ESD, MAP3K5, MAPK9, FN3K, NFKB2, PIGG, NUP54, LHX1, TXNRD2, E4F1, ABITRAM, SOHLH2, ACOT9, CWF19L1, FGF1, ISY1, SRSF3, EFR3A, GRPEL1, SLC46A1, LAMA5, TFAM, CDC50A, CDKN2AIP, VPS54,
EXOC6B, NRBP2, MMADHC, RAB3GAP2, TRAPPC5, TMED10, ERCC3, CDPF1, WDR18, ZNF414, MT2A, DTX3, SYT11, ZFC3H1, ALG10B, DRG1, TLNRD1, GPR35, RPL38, LOC100129361, DDIAS, PNPLA8, FZD8, HIP1R, NDUFC1,
ITGB8, TRAM1L1, DYNC2H1, TBL1XR1, SMOC1, NME6, SSB, DCXR, GYS1, RPL18A, ANPEP, SERPINF1, RBPMS, MIR3935, SNRPD2, PARD3B, INSL6, NUP98, USP31, MIR3199-2, SREK1IP1, C9orf85, RNPS1, TXNRD1, BTF3,
LYPLA1, SIX1, ZNF57, CENPO, LOC100294362, H4C5, ATF7IP2, OGFOD2, DBF4, MINPP1, RABGGTA, CAMK2G, EIF6, GEN1, AP3D1, MIR3651, CD2BP2, GJA10, OCIAD1, DNAJC3, SUDS3, PBX3, MRPS26, VAPB, GMPPA,
DVL2, CRLF3, PTCHD4, PRKAB1, COL14A1, CASP2, SSBP4, SMIM13, KIF20A, TICRR, SOCS5, MTRFR, ST13, ZNF563, GUCY1A1, DDIT3, TMPRSS12, RNF167, CEP63, ST8SIA2, RPS3A, AGAP3, SSBP2, MTHFD2L, C1orf159,
PCYT1A, EXOSC1, SPTSSB, SLC71A1, RUBCNL, FAM162A, CHORDC1, RMND1, SFR1, C20orf96, MBNL2, SRGAP3, RNASEK-C17orf49, PARVA, ENKUR, RBL1, PRPSAP2, ATP6V1C1, PPAT, CIB2, SLC4A2, DHTKD1, USP9X, SAMD4B, CPSF6

Gene list: TRIM28
tripartite motif containing 28. The protein encoded by this gene mediates transcriptional control by interaction with the Kruppel-associated box repression domain found in many transcription factors. The protein localizes to the nucleus and is thought to associate with specific chromatin regions. The protein is a member of the tripartite motif family. This tripartite motif includes three zinc-binding domains, a RING, a B-box type 1 and a B-box type 2, and a coiled-coil region. [provided by RefSeq, Jul 2008] (NCBI Entrez Gene Database, 10155)
Link: http://www.ncbi.nlm.nih.gov/gene/10155
